Organism: Mus musculus
Source: Enrichr library Allen Brain Atlas
Set type: genes expressed above or below the brain average in a brain structure
Resource: http://www.brain-map.org/

Up-regulated or higher (301):
Gpr149, Penk, Nol3, Klhl5, H2az2, LOC101929469, Cacna2d2, Ezr, Tbxa2r, Pde1a, Fyb2, Baiap3, Zbtb20, Xpo1, P3h3, H2ac15, Casp6, Cmas, Ca1, Ap4m1, Pde1c, Srd5a2, Rab27b, Lhfpl4, Scarb2,
Itgb1bp1, MZT2A, Aldh5a1, Rbpjl, Chrna10, ZNF267, Pkmyt1, Zc3h12d, Tmem86a, Npepl1, Tmprss3, Tifa, Bcl11b, Alk, Nsfl1c, Birc3, Ccdc7a, Zcchc12, Ripk3, Tcerg1l, Hirip3, Sla2, Catsper3, Adamts18, Bex4,
Smc1a, Drd1, Paf1, Flrt3, C19ORF57, Hap1, Kmt5c, Rgs20, Txndc5, Nnat, Ocm, Lsg1, Tceal9, Rgs10, Drc4, Hmgxb3, Prpf38b, Hsf2bp, Cnot10, Ebf4, Syt6, Lmln, Araf, Gpatch3, Syt10,
Sorcs3, Ndst4, Lipc, Galr1, C1qc, Or51a7, Nt5c1b, Epm2aip1, C12ORF10, Ccdc6, Rps15, Lypd1, Mest, Gad1, Tmed1, Zmym3, Crabp1, Oprd1, Atp11b, Fbxl4, Ar, Cdca7, Shkbp1, C1ORF53, Gbx1,
Mef2a, Ecel1, LOC728392, Il36a, Gabrg1, Ahsg, Ccl17, Aldh1b1, Fam53a, Tacr3, Rgs1, Gp1bb, Ddb2, Gnal, Man1a, Npy2r, Pcca, Cyp17a1, Pde11a, Arhgef9, Nasp, Ptk6, Usp11, Ebna1bp2, Prss37,
Gad2, Kat14, Slc32a1, Daam1, Depdc1b, Tbc1d16, Insyn2a, Pdia6, Rpf2, Lhx6, Ntrk1, Gnai2, Cenph, Eddm3b, Pcdh8, Neto1, Zfp667, Ddx52, Gpr22, Srsf7, Tac2, C2ORF44, Pde10a, Pex7, Gpr83,
Slc6a1, Dusp29, Hexb, Ca11, Ppp1r2, Chrna2, Pcdh11x, Ngb, Gpr17, Gpr62, Adarb2, Drd2, Trim55, Apobec4, Rimklb, Mttp, Dnmt3l, Apln, Tial1, Lipt1, Fmo5, Il1rl2, Zbtb7b, Sack1b, Ncam1,
Wfs1, Ptges, Tmem35a, Gabrq, Fbxo22, Syde2, Msx2, Elmo1, Golga5, Txndc2, Phka1, Atxn10, Ascl1, ZNF483, Zbtb2, Pdyn, Trp73, Ing4, Tox4, Pbx3, Rbm17, Gpr88, Grid1, KIAA1024L, Nudt4,
Adcy5, Gpr6, C22ORF23, Arl6, Cartpt, Alppl2, Drd5, Adora2a, Gprin3, Adamts5, Sost, Chrm5, Hs2st1, Tmx4, Lsm10, Ripk4, Pcdh7, Brms1, Nlrc5, Sars2, Slc17a8, Mb, Ring1, Ric8b, Wfdc9,
Pgpep1l, Ctss, Cbx5, Psapl1, Prkg1, Ddr2, Bicdl2, Coq8b, Sema3c, Gpr101, Top1, Nr2c1, Pla2g3, Zswim5, Dock6, TAS2R4, Tmem38b, Aamp, Rtl1, Sytl5, Cdc42ep4, Drd3, Dpy19l3, Exosc5, Gngt1,
Gtf3c6, Hspe1, Slfn5, Copg2, Cd1d1, Peg10, LGALS9B, Gpank1, Zfp217, Oprk1, Gpc5, Tfap2e, Cadm1, Itprip, Tyrp1, Gtf3a, Nts, Ndn, Dzip1l, Gpc3, Or51f2, Gsto1, Serpine2, Nenf, Alox15,
Exosc2, Tm4sf20, C7ORF34, Col2a1, Ncaph, Tmem91, Cdc27, Myo1a, Rtbdn, Slc7a6, Samd5, Nemp2, ZNF780A, Hoxb8, Vat1, Blcap, Slc40a1, Gal, Htr7, Rxfp3, Rgs2, Dgat2, Cop1, Tnfsf14, Dlx6,
S1pr3

Down-regulated or lower (300):
Aard, Abcb4, Abhd16b, Acadm, Acmsd, Acss3, Adam2, Adamts19, Adamtsl4, Adat2, Adprhl1, AIM1, Akr7a5, Angptl4, Ap3m1, Atpsckmt, B3gat2, B3gat3, B3gnt7, Bmp6, C10ORF62, C10ORF88, C11ORF91, C12ORF42, C1ORF100,
C1ORF189, C1ORF56, C1QTNF9B, C2ORF76, C3, C4ORF22, C4ORF50, C5ar1, C8ORF4, Cacna1s, Cacybp, Camsap1, Cbx8, Ccdc39, Ccdc42, Ccdc78, Cd109, Cd164l2, Cd3d, Cd3g, Cd84, Cdc42bpg, Cdon, Cib3, Ciita,
Ckmt2, Cldn18, Cldn23, Clec5a, Cmbl, Crip3, Crisp1, Csnk1g3, Csta1, Cwf19l2, Cxcr2, Cyb5rl, Cybrd1, Dck, Ddx11, Dhps, Duoxa2, Dynlt5, Eif1ax, Elovl2, Ephb3, Ephb4, Eri1, Errfi1, Fam8a1,
Fbln5, Fbln7, Fbxo5, Fgf5, Fmo4, Frmpd1, Fsip1, Fth1, Fxyd3, Gale, Gask1a, Gins4, Gja8, Glb1, Glis3, Glrx2, Glrx5, Gml, Gmppb, Gpatch2, Gprc6a, Gramd2a, Grm6, Has3, Hdhd3,
Hecw1, Helq, Hemk1, Hnf4g, Hnrnpf, Hsd17b14, Hsh2d, Ifngr2, Il2ra, Ino80d, Invs, Ipp, Iqck, Izumo3, Jund, Katnb1, Kcnj3, Kcnn1, Kcnu1, Kif13b, Kif1c, Kif6, Klf11, Kmo, Krt27,
Krt8, Laptm4a, Larp6, Lat, Ldlrad3, Lepr, Lgals3, Lipk, Lmod2, Ltbp1, Mafg, Magee2, Manba, Map2k2, Map3k11, Marveld3, Matcap1, Mblac2, Mcm2, Mcm9, Met, Mex3a, Minpp1, Mos, Morn5,
Mrpl11, Mrps34, Myh3, Myl12b, Naa20, Napsa, Neurl3, Ninl, Nol10, Nop10, Notum, Nox1, Nrn1l, Nufip1, Nufip2, Nup133, Ocstamp, Or1j1, Or2b11, OR3A3, Or4e2, Or8d4, Otc, Otud6a, Ovch2,
Oxnad1, Pakap, Papln, Pcdhb16, Pde6c, Pdss2, Pear1, Pgs1, Pigx, Pin1, Plac1, Plekhg6, Poll, Polr1c, Pou2f1, Pparg, Ppfia1, Ppp1r14d, Prdx4, Prkaa2, Prss45, Ptgis, Rab20, Rab33b, Rab38,
Rab43, Rapgef6, Rasef, Rbbp4, Rbm4b, REG1A, REG1B, Renbp, Rgs3, Rhoc, Rims4, Rnaseh1, Rnf115, Rnf185, Rnf41, Rpa1, Rtel1, Sack1e, Sall4, Scfd1, Scgb3a1, Scrt2, Sgsh, Sh2b2, Sh3bgrl2,
Sh3tc1, Shc1, Shox2, Siah3, Slamf9, Slc17a3, Slc25a20, Slc30a3, Slc38a12, Slc43a1, Slc44a4, Slc45a2, Snap23, Snap29, Snrnp25, Spa17, Spata20, Spef2, Spmip8, Stap2, Stard10, Stk31, Stmn4, Syt8, Taar2,
Tada1, Tarm1, Tbc1d12, Tbc1d8b, Tdp2, Terb1, Terf2, Tespa1, Thg1l, Tm9sf1, Tmco4, Tmed6, Tmem169, Tmem171, Tmem216, Tmem82, Tmf1, Tmprss11f, Tmprss5, Trim14, Trim28, Triml1, Tspan12, Ttll7, Tubb1,
Txlna, Ubxn11, Ubxn2a, UGT2B7, Unc119, Unc119b, Usp36, Usp44, Utp14a, Utp3, Vgll4, Vps13a, Vps18, Wdr25, Wiz, Wnt7b, Zbtb10, Zbtb22, Zbtb8os, Zfp69, Zfp865, Zic3, Zkscan6, ZNF420, ZNF565

Set: Bed nuclei of the stria terminalis, anterior division, fusiform nucleus
